ZCCHC3
Homo sapiens, miEAA, miRTarBase mature

microRNAs (89):
hsa-miR-196a-5p, hsa-miR-15a-5p, hsa-miR-206, hsa-miR-6838-5p, hsa-miR-4795-5p, hsa-miR-195-5p, hsa-miR-6816-5p, hsa-miR-6834-5p, hsa-miR-4725-3p, hsa-miR-98-5p, hsa-miR-15b-5p, hsa-miR-3611, hsa-miR-3915, hsa-miR-4706, hsa-miR-4510, hsa-miR-613, hsa-miR-6780b-5p, hsa-miR-3616-5p, hsa-miR-196b-5p, hsa-let-7c-5p, hsa-let-7i-5p, hsa-miR-4739, hsa-miR-4271, hsa-miR-3646, hsa-miR-3196,
hsa-miR-4330, hsa-miR-497-5p, hsa-miR-328-5p, hsa-miR-4500, hsa-miR-1321, hsa-miR-6127, hsa-miR-28-5p, hsa-miR-296-5p, hsa-miR-6777-5p, hsa-miR-376a-2-5p, hsa-miR-4756-5p, hsa-let-7f-5p, hsa-miR-3126-5p, hsa-miR-3663-3p, hsa-miR-3675-5p, hsa-miR-545-3p, hsa-miR-6849-5p, hsa-miR-6129, hsa-miR-6885-5p, hsa-miR-3141, hsa-miR-4749-5p, hsa-miR-6785-5p, hsa-let-7a-5p, hsa-miR-6783-5p, hsa-miR-1224-5p,
hsa-miR-4458, hsa-miR-1252-3p, hsa-let-7d-5p, hsa-let-7b-5p, hsa-miR-1908-5p, hsa-miR-6890-5p, hsa-miR-3681-5p, hsa-miR-595, hsa-miR-149-3p, hsa-let-7e-5p, hsa-miR-1-3p, hsa-miR-21-5p, hsa-miR-6858-5p, hsa-miR-3180-3p, hsa-miR-4728-5p, hsa-miR-4689, hsa-miR-6133, hsa-miR-548e-5p, hsa-miR-663a, hsa-miR-1277-3p, hsa-miR-6889-5p, hsa-miR-6724-5p, hsa-miR-424-5p, hsa-let-7g-5p, hsa-miR-573,
hsa-miR-6825-5p, hsa-miR-5571-5p, hsa-miR-6875-5p, hsa-miR-6773-5p, hsa-miR-16-5p, hsa-miR-3180, hsa-miR-558, hsa-miR-6513-3p, hsa-miR-6787-5p, hsa-miR-6883-5p, hsa-miR-6077, hsa-miR-3928-3p, hsa-miR-6130, hsa-miR-181d-3p
